Set: FGFRL1
Species: Homo sapiens
Database: Harmonizome dataset Pathway Commons Protein-Protein Interactions
Description: fibroblast growth factor receptor-like 1. The protein encoded by this gene is a member of the fibroblast growth factor receptor (FGFR) family, where amino acid sequence is highly conserved between members and throughout evolution. FGFR family members differ from one another in their ligand affinities and tissue distribution. A full-length representative protein would consist of an extracellular region, composed of three immunoglobulin-like domains, a single hydrophobic membrane-spanning segment and a cytoplasmic tyrosine kinase domain. The extracellular portion of the protein interacts with fibroblast growth factors, setting in motion a cascade of downstream signals, ultimately influencing mitogenesis and differentiation. A marked difference between this gene product and the other family members is its lack of a cytoplasmic tyrosine kinase domain. The result is a transmembrane receptor that could interact with other family members and potentially inhibit signaling. Multiple alternatively spliced transcript variants encoding the same isoform have been found for this gene. [provided by RefSeq, Jul 2008] (NCBI Entrez Gene Database, 53834)
Link: http://www.ncbi.nlm.nih.gov/gene/53834
Set type: interacting protein
Association: protein-protein associations from low-throughput or high-throughput protein-protein interaction data
Measurement: association by data aggregation

Genes (1):
FGF2
